# SK-MEL-2

Organism: Homo sapiens
Source: Enrichr library DepMap CRISPR GeneDependency CellLines 2023
Set type: genes whose CRISPR knockout reduces the fitness of a cancer cell line
Resource: https://depmap.org/

Genes (288):
PTBP1, CTAGE9, RPS2, ASNS, KXD1, HECTD1, FBXO42, RPL15, MED10, PNISR, FRG2C, VPS45, ESCO2, PGM3, COIL, THOC6, VEZF1, HAPLN2, PDCL3, RRN3, AGAP9, RAF1, SPRR1B, SUCLA2, RPL36A,
VTI1B, ZFP36L2, ELMO2, PRCC, EED, APC, AMY2A, MAEA, DMRTC2, VPS54, PFDN4, ADAT3, WDR36, NDE1, LCE1F, SNAP29, NUP58, STK11, SHLD2, SPRR1A, QRICH1, MT2A, RPS10, SFTA2, NR2C2AP,
FAF2, LRRC75B, SSBP3, CPAP, UBE2J2, TACC3, PIK3R4, RRP36, SOWAHC, ARHGEF11, PRPF39, TMEM167A, SNRPD3, CENPP, RGL4, CDS2, GOLGA6D, HNRNPA1L2, NPM1, NACA2, GNA13, RPL6, RPSA, GATAD2A, MSL1,
MARCHF5, GCN1, SLC38A2, CS, TAPT1, FBXO7, ADSS2, CWC25, NFYA, CRAMP1, ARL8B, GLRX3, TMX2, UCHL5, VPS29, GOT2, BOLA3, ATXN10, CUL2, NSRP1, PRKRIP1, TRIP12, H3-4, ITGAV, JMJD6,
COA5, STARD7, UBA6, RPL35A, NCKAP1, LENG1, SUMO2, KRTAP21-1, SLC39A10, KIFBP, ILK, FLII, DESI1, SUZ12, UBE2H, RPL13A, SYNCRIP, DIDO1, NSMCE1, FCGR1A, SDHB, LIN37, SLC25A5, STXBP3, RPRD1B,
GNG5, EXOC2, SHOC2, CARM1, EIF3K, RTRAF, KRTAP4-4, VCL, ZBTB7A, EIF2AK4, TPRKB, UBE2K, NUP35, HUS1, PAK2, SPAG5, GOLGA8R, TMSB10, VPS53, CLTCL1, TCERG1, ITGB5, SOX10, DDA1, PTMS,
TIMM50, RSRC2, PABIR1, ZNF367, UBC, HSD3B1, RBSN, SVBP, ZNF593, CCDC6, RBIS, ARHGAP11A, TUBD1, RRAGA, AP3B1, ARHGEF5, MXRA7, RNASEK, TEAD1, TLN1, ZDHHC5, MATR3, RPL23A, MTA2, ATP5MC1,
EIF3L, JTB, SP2, LAMTOR4, RAB7A, KIAA1143, SEC62, OLA1, VEZT, AKIRIN1, CCNT1, NAA35, ASCC3, MAFF, LIAS, ZEB2, EIF1AY, PALB2, SDHAF2, SPNS1, NRDC, PNKP, H1-2, GMNN, VPS52,
INTS14, RHOA, WDR70, OR4K1, HAP1, OR7G2, CNOT2, SMG1, SCG5, PMVK, DROSHA, FADD, PPP2R2A, CASC3, NASP, UBIAD1, WWTR1, DNAJA1, RPL22L1, PTK2, OR4D9, CTDNEP1, UQCRQ, TOX4, RSPH9,
CYP4F11, COASY, PPCS, JUNB, VDAC2, CTTN, NXT1, SCAF1, MAPK1, ISYNA1, RPL7L1, TSEN34, CD2BP2, CBY1, KRTAP4-3, LCE2C, PRDM10, SETDB1, EEF1A1, CACNB3, ARPC2, IGF1R, PTPN1, INTS10, DLST,
WDR48, IRS2, TADA2A, VPS16, GOLGA6L6, EXOC8, CRK, NFRKB, USP18, NRAS, SAFB, RGP1, SAP130, KPNA2, FERMT2, PIGY, HCFC1R1, CSH2, BET1, PKN2, FOSL1, EHMT2, VPS26A, INTS4, GLRX5,
PYM1, CCDC12, TRMT6, LLPH, COMT, CABIN1, BRCA1, SINHCAF, CNOT9, ATG9A, WDR26, DCTN1, RPL21
